Relations of Homo sapiens RASL11B in MSigDB transcription factor motif sets, through Pathway Commons

RASL11B has its expression controlled by JUN; LEF1; NR1H3; PAX4; RXRB; SMAD3; TAL1; TCF3; TCF4; VSX1; YY1.